Gene set: Positive Regulation of Endothelial Cell Proliferation (GO:0001938)
Species: Homo sapiens
Database: Enrichr library GO Biological Process 2026
Set type: genes annotated to a Gene Ontology biological process
Resource: http://www.geneontology.org/

Genes (70):
- CCL26 (C-C motif chemokine ligand 26)
- CCL11 (C-C motif chemokine ligand 11)
- APELA (apelin receptor early endogenous ligand)
- F3 (coagulation factor III, tissue factor)
- MDK (midkine)
- SP1 (Sp1 transcription factor)
- PPP1R16B (protein phosphatase 1 regulatory subunit 16B)
- SIRT6 (sirtuin 6)
- AKT3 (AKT serine/threonine kinase 3)
- SCG2 (secretogranin II)
- TGFBR1 (transforming growth factor beta receptor 1)
- STAT5A (signal transducer and activator of transcription 5A)
- CCL24 (C-C motif chemokine ligand 24)
- CDH13 (cadherin 13)
- LRG1 (leucine rich alpha-2-glycoprotein 1)
- JCAD (junctional cadherin 5 associated)
- EGR3 (early growth response 3)
- APLN (apelin)
- HMOX1 (heme oxygenase 1)
- VEGFA (vascular endothelial growth factor A)
- PLXNB3 (plexin B3)
- ZNF580 (zinc finger protein 580)
- AGTR1 (angiotensin II receptor type 1)
- ADAM17 (ADAM metallopeptidase domain 17)
- ITGB3 (integrin subunit beta 3)
- VASH2 (vasohibin 2)
- FLT4 (fms related receptor tyrosine kinase 4)
- PDPK1 (3-phosphoinositide dependent protein kinase 1)
- EGF (epidermal growth factor)
- NRAS (NRAS proto-oncogene, GTPase)
- APLNR (apelin receptor)
- GATA2 (GATA binding protein 2)
- AGGF1 (angiogenic factor with G-patch and FHA domains 1)
- TNFSF12 (TNF superfamily member 12)
- FGFR1 (fibroblast growth factor receptor 1)
- PRKCA (protein kinase C alpha)
- EMC10 (ER membrane protein complex subunit 10)
- EGFL7 (EGF like domain multiple 7)
- HIF1A (hypoxia inducible factor 1 subunit alpha)
- FGFBP1 (fibroblast growth factor binding protein 1)
- THBS4 (thrombospondin 4)
- HMGB2 (high mobility group box 2)
- FGF2 (fibroblast growth factor 2)
- ITGA4 (integrin subunit alpha 4)
- TEK (TEK receptor tyrosine kinase)
- NR4A1 (nuclear receptor subfamily 4 group A member 1)
- NRP1 (neuropilin 1)
- PLCG1 (phospholipase C gamma 1)
- VEGFB (vascular endothelial growth factor B)
- PDGFB (platelet derived growth factor subunit B)
- PRKD2 (protein kinase D2)
- PIK3CD (phosphatidylinositol-4,5-bisphosphate 3-kinase catalytic subunit delta)
- KDR (kinase insert domain receptor)
- AKT1 (AKT serine/threonine kinase 1)
- ANG (angiogenin)
- PROX1 (prospero homeobox 1)
- WNT5A (Wnt family member 5A)
- MYDGF (myeloid derived growth factor)
- SEMA5A (semaphorin 5A)
- PRKD1 (protein kinase D1)
- NUS1 (NUS1 dehydrodolichyl diphosphate synthase subunit)
- HTR2B (5-hydroxytryptamine receptor 2B)
- PDCD6 (programmed cell death 6)
- HMGB1 (high mobility group box 1)
- PDCL3 (phosducin like 3)
- ARNT (aryl hydrocarbon receptor nuclear translocator)
- NRP2 (neuropilin 2)
- GDF2 (growth differentiation factor 2)
- SIRT1 (sirtuin 1)
- ECM1 (extracellular matrix protein 1)
